# regulation of calcium ion-dependent exocytosis (GO:0017158)

Organism: Mus musculus
Source: miEAA, GO Annotations indirect mature

microRNAs (63):
mmu-let-7b-5p, mmu-miR-10a-5p, mmu-miR-10b-5p, mmu-miR-1192, mmu-miR-1195, mmu-miR-1199-5p, mmu-miR-124-3p, mmu-miR-149-5p, mmu-miR-15a-5p, mmu-miR-17-5p, mmu-miR-181a-5p, mmu-miR-1933-3p, mmu-miR-1971, mmu-miR-1981-5p, mmu-miR-19b-3p, mmu-miR-223-3p, mmu-miR-24-3p, mmu-miR-26a-5p, mmu-miR-290a-5p, mmu-miR-292a-5p, mmu-miR-298-5p, mmu-miR-299a-3p, mmu-miR-301b-3p, mmu-miR-302c-3p, mmu-miR-3074-2-3p,
mmu-miR-3082-5p, mmu-miR-3089-5p, mmu-miR-3092-3p, mmu-miR-3097-5p, mmu-miR-3110-5p, mmu-miR-323-5p, mmu-miR-324-3p, mmu-miR-329-3p, mmu-miR-338-3p, mmu-miR-339-5p, mmu-miR-340-5p, mmu-miR-3473c, mmu-miR-34a-5p, mmu-miR-34b-5p, mmu-miR-34c-5p, mmu-miR-362-3p, mmu-miR-384-3p, mmu-miR-411-5p, mmu-miR-466d-5p, mmu-miR-466h-3p, mmu-miR-466i-3p, mmu-miR-466i-5p, mmu-miR-466k, mmu-miR-466l-5p, mmu-miR-466m-3p,
mmu-miR-466o-3p, mmu-miR-495-3p, mmu-miR-5125, mmu-miR-5135, mmu-miR-541-5p, mmu-miR-696, mmu-miR-706, mmu-miR-709, mmu-miR-758-3p, mmu-miR-770-3p, mmu-miR-7b-5p, mmu-miR-804, mmu-miR-9-5p
